Gene set: MODULE_77
Species: Homo sapiens
Database: MSigDB 2026.2.Hs, cancer modules
Description: Genes in the cancer module 77.
Exact source: module_77

Members (28):
- COXFA4 (cytochrome c oxidase associated subunit FA4)
- HEMK2 (HemK methyltransferase 2, ETF1 glutamine and histone H4 lysine)
- NDUFA1 (NADH:ubiquinone oxidoreductase subunit A1)
- NDUFA2 (NADH:ubiquinone oxidoreductase subunit A2)
- NDUFA3 (NADH:ubiquinone oxidoreductase subunit A3)
- NDUFA5 (NADH:ubiquinone oxidoreductase subunit A5)
- NDUFA7 (NADH:ubiquinone oxidoreductase subunit A7)
- NDUFA9 (NADH:ubiquinone oxidoreductase subunit A9)
- NDUFAB1 (NADH:ubiquinone oxidoreductase subunit AB1)
- NDUFB1 (NADH:ubiquinone oxidoreductase subunit B1)
- NDUFB10 (NADH:ubiquinone oxidoreductase subunit B10)
- NDUFB3 (NADH:ubiquinone oxidoreductase subunit B3)
- NDUFB5 (NADH:ubiquinone oxidoreductase subunit B5)
- NDUFB7 (NADH:ubiquinone oxidoreductase subunit B7)
- NDUFB8 (NADH:ubiquinone oxidoreductase subunit B8)
- NDUFC1 (NADH:ubiquinone oxidoreductase subunit C1)
- NDUFS2 (NADH:ubiquinone oxidoreductase core subunit S2)
- NDUFS3 (NADH:ubiquinone oxidoreductase core subunit S3)
- NDUFS4 (NADH:ubiquinone oxidoreductase subunit S4)
- NDUFS5 (NADH:ubiquinone oxidoreductase subunit S5)
- NDUFS6 (NADH:ubiquinone oxidoreductase subunit S6)
- NDUFS8 (NADH:ubiquinone oxidoreductase core subunit S8)
- NDUFV1 (NADH:ubiquinone oxidoreductase core subunit V1)
- NDUFV2 (NADH:ubiquinone oxidoreductase core subunit V2)
- PRMT1 (protein arginine methyltransferase 1)
- UQCRB (ubiquinol-cytochrome c reductase binding protein)
- UQCRC1 (ubiquinol-cytochrome c reductase core protein 1)
- UQCRC2 (ubiquinol-cytochrome c reductase core protein 2)
